Organism: Homo sapiens
Source: Alliance of Genome Resources disease annotations
Evidence codes: IAGP association of genotype and phenotype; IEA electronic annotation

Associated genes (1):
- EPG5 (ectopic P-granules 5 autophagy tethering factor): implicated, IAGP | implicated via orthology, IEA based on Epg5 (Dme), epg5 (Dre)

Disease: Vici syndrome
A syndrome characterized by callosal agenesis, cataracts, cardiomyopathy, combined immunodeficiency and hypopigmentation. It has material basis in mutation in the EPG5 gene on chromosome 18q12.3.
Identifier: DOID:0060356
Synonyms: absent corpus callosum, cataract immunodeficiency; EPG5-RELATED CONDITION; immunodeficiency with cleft lip/palate, cataract, hypopigmentation, and absent corpus callosum; VICIS
Parent terms: is a autosomal recessive disease; is a syndrome; is a cataract; is a Agenesis of Corpus Callosum
